Disease: Lazy Leukocyte Syndrome
Species: Homo sapiens
Database: Rat Genome Database disease ontology annotations
Description: An autosomal recessive immunologic disorder with variable manifestations. Common features include early-onset recurrent respiratory infections, stomatitis, and cutaneous infections.
Identifier: DOID:9005933
Synonyms: periodic fever, immunodeficiency, and thrombocytopenia syndrome; PFITS; WDR1 DEFICIENCY; WDR1-RELATED CONDITION
Parent terms: is a neutropenia; is a syndrome; is a leukocyte disease
Evidence codes: IAGP association of genotype and phenotype

Genes annotated directly (1):
- WDR1 (WD repeat domain 1): IAGP from ClinVar; IAGP from OMIM; IAGP from ClinVar PMID:25741868; 1 more
